# ZNF716 (zinc finger protein 716)

Organism: Homo sapiens
Source: ChEA3 tissue library, pancreas
Content: genes co-expressed with the factor in samples of this tissue

Co-expressed genes (300):
CTC-539A10.7 YWHAQP5 ASB18 IDO2 MYCBPAP INGX WNT9B RP4-701O16.5 OR7D2 RP11-570L14.1 ABHD1 CTD-2521M24.4 BNIP3P28 MINAR2 CYP3A43 AC073065.3 C2orf92 TMEM266 AC111200.2 SLC52A1 CEACAM22P STMND1 AP006285.1 AP006285.2 RP11-111M22.2
TCF23 RP11-229P13.2 AC110926.4 RHBG TMEM52B AL353898.1 CA6 RP11-617J18.1 IZUMO2 CTB-134H23.3 RP11-124D2.7 ZNF665 C1orf167 RP11-1016B18.1 AL049794.1 RP11-333E13.4 HMGB1P39 CFAP97D1 NANOG PLA2G2C MTCO1P25 CRX MRPS17P1 CLEC3A FCAR
ZNF713 RPS6P20 MORN3 ADIPOQ SLC19A4P AMD1P4 DAND5 RP11-809N15.3 TMEM78 PDE6A CYP1A2 TSPAN10 RNF222 STKLD1 AC010287.1 FTLP6 RP11-77H9.1 SPATA21 TAS2R4 GPR82 CCDC38 ELOCP33 RP5-1198O20.5 POU5F2 ZNF383
RP11-382D8.5 CD300LD CCL16 ENPP6 AC012454.4 AC004953.1 OLA1P2 DFFB CTD-2547L16.3 IL12RB1 AC156455.2 ZNF556 CTB-167G5.6 RP5-961K14.2 HYKK ZC3H8 IZUMO1 PMCHL1 FBXW10 SPATA33 RP11-266I3.1 RP5-859M6.1 PAAF1 RP11-44D5.1 ADGRD2
SFXN2 CTC-281F24.3 RP11-34P1.1 LA16C-431H6.6 MDS2 RP11-58E21.1 RP11-346I3.2 ZBTB8A KCNG4 SLC26A8 LRRC57 SLC36A3 ZNF169 MTND1P10 RP13-130D24.1 HRH4 TMEM116 ZNF674 KCTD19 EFCAB11 CLNK RP13-198D9.4 ZNF527 RP11-99A14.1 RP11-648O15.1
ZIK1P1 INSL6 CYP46A1 RP1-217P22.2 LRRC2 RP3-499B10.3 NLRP8 RP11-454F8.2 RP11-2I17.1 DNAAF1 ZBTB3 Z97634.3 LYPD5 RP11-266L9.1 IL40 DRAXIN NPFFR1 RP11-804M7.1 C3orf62 RPLP0P2 RP11-270M14.1 AC005176.2 RP11-504P24.3 SLC51A DDX50P1
ZNF891 ZNF273 FAM227A ZNF345 AC074019.2 TRMT10B FAM9B AL645728.1 CASP16P TPTE2P2 ASPA ZNF829 SLC36A2 AP002962.1 VENTXP4 LINC03042 SLC2A11 RP11-231P20.6 LCTL ATP1A4 PRR23C AL365202.1 TAF8 DOCK8-AS1 RPL29P25
GTF2IP11 ODAPH SEPTIN7P2 LEP EXD1 CTD-2206N4.4 GDF5-AS1 IARS2P1 C5AR2 FLJ42102 CTD-2542C24.2 ZNF7 MTND2P12 RP11-286N22.8 TPRXL RP11-209M4.1 PCDHGA8 FADS6 ASZ1 RP11-566K19.12 PPP5D1P AC105339.1 ZC3H12D RPS20P22 RHBDL2
AGXT TRIM73 MAGEB10 NEK5 PCBD2 XKR9 POU5F1B NUBPL RP11-365F18.3 RP11-507M3.1 IGHVII-28-2 USHBP1 PKD2L2 PRR19 LRRD1 PRSS40A ZNF70 RP11-644F5.10 CIBAR1P2 GYG2P1 AC016712.1 CYP4F8 ATP1B4 CCDC150 RP11-749H20.3
RSPH10B2 TSEN2 ZNF835 ARL5C LRRN4CL RSPH10B CFAP74 CFL1P1 LRTOMT EFHC1 FBXW12 CHRM5 FUT2BP NPAP1 HERC2P5 ZNF490 CLLU1 POTEH RP11-551L14.4 HYAL4 RP11-820K3.3 OTUD6A CATSPER2 MYL10 AC019109.1
TNFRSF9 ADAM1B ATP5MGL OR51E2 AL353662.1 TRNAU1AP SMYD4 HERC2P8 RP11-310N16.1 RP11-294O2.1 RPS4XP5 EIF3EP2 MLANA CTD-2651B20.5 AL360294.1 RP11-339B9.1 C12orf43 RILPL1 RP11-805L22.2 ARSG RPS15AP10 LRRC74B PANO1 BSND WDR93
AC009967.3 CCDC90B VENTX ZNF233 SAG RP11-290L7.5 FBXO24 TTC16 ADRA1A RP11-176H8.1 C2orf80 IGHVII-30-43 ZNF101 CCNB3P1 AC004076.7 ABCB5 ANGPT4 ART3 RP11-468E2.4 KIF6 GJD4 OLAH ESYT3 RP11-583F2.1 SPRYD4
